Organism: Homo sapiens
Source: miEAA, miRPathDB GO Biological process mature

microRNAs (13):
hsa-miR-144-3p, hsa-miR-152-3p, hsa-miR-296-5p, hsa-miR-130a-3p, hsa-miR-138-5p, hsa-miR-1277-3p, hsa-miR-218-5p, hsa-miR-4791, hsa-miR-155-5p, hsa-miR-200c-3p, hsa-miR-146a-5p, hsa-miR-3201, hsa-miR-199a-3p

microRNA set: negative regulation of epithelial cell migration
